Organism: Homo sapiens
Source: Enrichr library Orphanet Augmented 2021
Set type: genes associated with a disease
Resource: http://www.orphadata.org/

Genes (105):
- ACOT7 (acyl-CoA thioesterase 7)
- ADAMTS7 (ADAM metallopeptidase with thrombospondin type 1 motif 7)
- ADGRB2 (adhesion G protein-coupled receptor B2)
- ANKRD13B (ankyrin repeat domain 13B)
- AP1S1 (adaptor related protein complex 1 subunit sigma 1)
- APLP1 (amyloid beta precursor like protein 1)
- ARHGEF25 (Rho guanine nucleotide exchange factor 25)
- ARL3 (ARF like GTPase 3)
- B4GALNT1 (beta-1,4-N-acetyl-galactosaminyltransferase 1)
- B4GALT2 (beta-1,4-galactosyltransferase 2)
- B4GAT1 (beta-1,4-glucuronyltransferase 1)
- BRSK1 (BR serine/threonine kinase 1)
- C1QL1 (complement C1q like 1)
- C8orf48 (chromosome 8 open reading frame 48)
- CAMK2N2 (calcium/calmodulin dependent protein kinase II inhibitor 2)
- CCDC184 (coiled-coil domain containing 184)
- CDH2 (cadherin 2)
- CDH24 (cadherin 24)
- CHN1 (chimerin 1)
- CHPF (chondroitin polymerizing factor)
- CLIP3 (CAP-Gly domain containing linker protein 3)
- CRMP1 (collapsin response mediator protein 1)
- CTXN1 (cortexin 1)
- DBN1 (drebrin 1)
- DOLK (dolichol kinase)
- DPYSL4 (dihydropyrimidinase like 4)
- DRD2 (dopamine receptor D2)
- DYT15 (dystonia 15, myoclonic)
- EFNB3 (ephrin B3)
- ELOVL4 (ELOVL fatty acid elongase 4)
- FAM171A2 (family with sequence similarity 171 member A2)
- FGD1 (FYVE, RhoGEF and PH domain containing 1)
- FJX1 (four-jointed box kinase 1)
- FKBP10 (FKBP prolyl isomerase 10)
- FNDC4 (fibronectin type III domain containing 4)
- GLIS2 (GLIS family zinc finger 2)
- GPC1 (glypican 1)
- GPR176 (G protein-coupled receptor 176)
- GPRIN1 (G protein regulated inducer of neurite outgrowth 1)
- GPSM1 (G protein signaling modulator 1)
- HRAS (HRas proto-oncogene, GTPase)
- KCTD17 (potassium channel tetramerization domain containing 17)
- KIF3C (kinesin family member 3C)
- KIF7 (kinesin family member 7)
- KLC2 (kinesin light chain 2)
- LARP6 (La ribonucleoprotein 6, translational regulator)
- LRFN3 (leucine rich repeat and fibronectin type III domain containing 3)
- LYPD1 (LY6/PLAUR domain containing 1)
- MAGED1 (MAGE family member D1)
- MAGED4 (MAGE family member D4)
- MAGED4B (MAGE family member D4B)
- MANBAL (mannosidase beta like)
- MAPK8IP1 (mitogen-activated protein kinase 8 interacting protein 1)
- MARCHF4 (membrane associated ring-CH-type finger 4)
- MATN3 (matrilin 3)
- MEIS3 (Meis homeobox 3)
- MFAP2 (microfibril associated protein 2)
- MPP2 (MAGUK p55 scaffold protein 2)
- NACAD (NAC alpha domain containing)
- NAT14 (N-acetyltransferase 14 (putative))
- NCS1 (neuronal calcium sensor 1)
- NLGN2 (neuroligin 2)
- NRSN2 (neurensin 2)
- NT5C3B (5'-nucleotidase, cytosolic IIIB)
- NT5DC2 (5'-nucleotidase domain containing 2)
- NUDT11 (nudix hydrolase 11)
- P3H3 (prolyl 3-hydroxylase 3)
- P3H4 (prolyl 3-hydroxylase family member 4 (inactive))
- PCBP4 (poly(rC) binding protein 4)
- PCDHB10 (protocadherin beta 10)
- PCDHGC3 (protocadherin gamma subfamily C, 3)
- PEG10 (paternally expressed 10)
- PFN2 (profilin 2)
- POGLUT2 (protein O-glucosyltransferase 2)
- PTMS (parathymosin)
- REEP2 (receptor accessory protein 2)
- RGMB (repulsive guidance molecule BMP co-receptor b)
- RTL8B (retrotransposon Gag like 8B)
- SCARF2 (scavenger receptor class F member 2)
- SCRN1 (secernin 1)
- SGCB (sarcoglycan beta)
- SGCE (sarcoglycan epsilon)
- SH2D5 (SH2 domain containing 5)
- SLC45A1 (solute carrier family 45 member 1)
- SLC4A3 (solute carrier family 4 member 3)
- SNX7 (sorting nexin 7)
- SPINDOC (spindlin interactor and repressor of chromatin binding)
- SRPX (sushi repeat containing protein X-linked)
- SYDE1 (synapse defective Rho GTPase activating protein 1)
- TENM3 (teneurin transmembrane protein 3)
- THAP10 (THAP domain containing 10)
- TMEFF1 (transmembrane protein with EGF like and two follistatin like domains 1)
- TMEM132A (transmembrane protein 132A)
- TMEM198 (transmembrane protein 198)
- TMEM240 (transmembrane protein 240)
- TMEM59L (transmembrane protein 59 like)
- TOR1A (torsin family 1 member A)
- TRAM1L1 (translocation associated membrane protein 1 like 1)
- TUBB2B (tubulin beta 2B class IIb)
- TUBB3 (tubulin beta 3 class III)
- UCHL1 (ubiquitin C-terminal hydrolase L1)
- VAX2 (ventral anterior homeobox 2)
- VPS37D (VPS37D subunit of ESCRT-I)
- WFS1 (wolframin ER transmembrane glycoprotein)
- YKT6 (YKT6 vesicular SNARE protein)

Set: Myoclonus-dystonia syndrome ORPHA:36899
